Matrix metalloproteinases
Homo sapiens, Harmonizome dataset WikiPathways Pathways 2024

disease cluster belonging to disease group cardiovascular (Genetic Association Database)

Link: https://www.wikipathways.org/pathways/WP129.html
Set type: pathway
Association: protein-pathway associations from curated pathways
Measurement: association by literature curation

Genes (30):
MMP23B MMP13 MMP10 BSG MMP26 TCF20 MMP1 MMP9 TIMP1 TNF MMP28 TIMP4 MMP2 MMP12 MMP15 MMP14 MMP16 MMP24 MMP8 MMP21 MMP17 TIMP3 TIMP2 MMP25 MMP7
MMP3 MMP19 MMP20 MMP27 MMP11
